Organism: Homo sapiens
Source: Harmonizome dataset Allen Brain Atlas Prenatal Human Brain Tissue Gene Expression Profiles
Set type: tissue
Association: gene-tissue associations by differential expression of gene across tissues
Measurement: gene expression by microarray

High expression (1640):
NDUFB7, RNF181, MRPL54, PTPA, SLC67A2, EFNA3, CLEC4E, TWF2, LOC51145, MTX1, RETREG3, OR8G1, VPS37D, EDEM1, LOC100272216, AURKAIP1, EXOSC4, LOC100131785, TP73, LSM7, NDUFA11, PHB1, INIP, KRABD4, COQ6,
TXNIP, FARS2, CIAO2B, MIA, KGD4, LCN9, CDC34, SKIC8, PODN, NOL3, SNRPD2P1, ZNF660, XBP1, MAGED2, AQP8, NSMCE2, SLC22A11, QNG1, ADGRG3, ZNF114, METTL13, KLHL17, WDR4, DPEP3, TOR1A,
ZNF347, BCL7C, LOC124685, PRTFDC1, C16orf90, LOC554174, CHCHD2P6, NTAQ1, FN3K, TEN1, NTMT1, TTC21B, SHF, SLC39A9, DNM2, FXYD2, CRIP2, STX8, NDUFB8, SPAG7, HSD17B10, METTL26, KCNS1, NAP1L4, PSMB3,
FAM221A, MRPL21, ADAMTSL5, MICALL2, SCX, COPA, GARIN1A, RGMB, NOXO1, BMS1, SH2D2A, ZNF324, ST20-AS1, WDR18, DESI1, DPPA5, ELP6, NDUFA13, CNTN2, GPX1P1, ARL15, RBM3, SPANXB1, THRSP, OTUB1,
ZNF765, AKAP6, ACTR8, TRNAU1AP, MRPL55, CCNQ, RNF111, SLC25A20, PABPC5, ARPC4, NOSIP, SUMO2, CBX3P2, WDFY1, MRPS12, CDK5RAP3, DCPH1, CHRNA10, AKT1, PLCH2, C8orf82, MVB12B, ADCY8, PIN1P1, PRKAB1,
CARHSP1, DNAAF2, OR51G1, C14orf119, TIGD5, TRIR, ENY2, CROCC, PDCL3, IRF3, CDH24, PSMA7, ZNF552, PLEKHJ1, LYRM4, LINC00324, THBS3, ZNF620, LINC00479, CCL16, ACSM6, OR1N1, TMEM25, PRMT1, PCBP4,
ARPP19, NR2C2, KLHL35, PFDN4, MTPN, PSMA4, LOC100288911, FCGR3B, ATP6AP1L, GDF1, ATP6V1G1, ROBO3, WFDC5, SAXO5, IER5L, WDCP, SND1-IT1, KIAA2013, CMTM2, TIMCC, BLOC1S6, RADIL, SLC4A11, SRGAP3, LMTK2,
BIN3-IT1, OAZ2, HDAC4, LPIN1, MRPL13, PSMB7, GLRX3, ZNF14, KRTAP12-2, SLC25A29, NKAIN1, SLC6A8, RHCE, SLC6A10P, TCP10L3, DCC, GMPPA, INVS, SETD9, FIS1, CD27, MYO1B, STOML2, RHOB, ATXN7L2,
DEPDC7, MYL7, LOC730098, WDR72, SCAND1, RCN2, RPE, SNRNP27, NDUFS5P2, PIN1, CHRNB2, DAND5, TIMM23, MTG1, WNT9B, NRCAM, PIGH, HSDL2-AS1, COQ5, NPFFR2, ZNF781, DHDDS, JUND, ZMAT5, LNPK,
TCP10L, DNAJC3, PRMT7, UBE2J1, LOC441454, CBY3, MCRIP1, SLC10A2, WDFY2, HDAC11, C14orf93, CEP20, LCE1B, CCSER2, KLC1, TPTE2P6, PTMA, TPRKB, RBCK1, CHCHD2, P2RY4, UBFD1, CLEC4A, TSN, ASPRV1,
HOXC5, PSMD8, ERCC1, ZNF184, FCGR3A, TSLIG2, CETN3, RBBP9, PDZRN3, MYBPHL, NUDT22, OR5D16, TIMM8B, ANAPC11, SLC11A1, TAS2R4, PRLH, SIGLEC9, KCNMB2, ARF5, ERC2-IT1, PLD4, TMEM165, VKORC1, SUCLG1,
SELPLG, LOC100287852, LHX3, CLCN7, LMO2, DLL3, XPNPEP2, BACH1, AJAP1, FICD, CBY2, PFDN1, PHKG1, HCAR3, SF3B5, DDX31, DDX59, USP26, CATSPER4, PRDM12, BCL2A1, DENND1A, PTPRG, PANX1, C15orf40,
SLC1A5, FRMD4A, HEY1, TMEM198B, AKIP1, CCDC69, OPN1SW, CLNK, NOXRED1, TXNDC17, MRPL36, DTNBP1, PLEKHM1, CRABP1, TMC3, MOB1A, APOBEC2, BNIP1, INO80C, SAMD5, DNLZ, FFAR2, GBP3, PLCXD2, SIM1,
SLC35B2, ZFP91, THAP2, CRLF1, MRPL11, DPH7, TRIP4, FAM204A, PSMB1, PLD2, CYC1, ZFYVE28, EVA1C, CHMP5, ARPIN, UROD, SYCN, SLC8B1, LOC646938, GGT8P, CACNA2D1, MKNK1, PEX2, OR4A16, PDCD10,
WRN, ZNF564, THSD7A, MAP3K1, MS4A6E, IER5, WHR1B, TIMCCP1, SINHCAF, ZFAND2B, BEND3, NUBP2, RNF121, MLXIP, DCUN1D5, XKR4, COX6B1, GIMAP2, CHAC2, SNX24, LNPEP, RTL1, KRTAP1-4, DNTTIP1, LEUTX,
TNFSF14, ZNF763, IQCF2, MTCH1, DDX10P2, ABCB10, SPNS3, SARNP, MAB21L1, DRP2, PREB, SNX8, C1QL4, TUBA1C, SH3GLB1, COQ10A, ATP8B2, LSM1, DPY30, NDUFB6, AFDN, LOC100131360, SFT2D1, CDH19, AGGF1,
RFPL4A, REN, RNU12-2P, NHLH2, TUBAL3, NSUN3, CAPZB, PROX1, TRAF6, GALK1, CDC50B, NXT2, BAALC-AS2, TRAPPC2B, RBX1, CST6, SGCA, NRF1, EBPL, RBM24, COQ8A, SLC16A3, PPP4R3B, UNCX, PPIB,
CBX6, LOC391722, PSD2, ECD, RBP1, MRPS28, COG4, VSTM2A, DOCK4, REG1CP, PPP1R14B, LEP, HIGD1A, SOX18, NDUFS5P7, ZBTB11-AS1, AQP5, ADPRS, ADCYAP1, LINC01530, SMURF1, RNF207, TRAPPC6A, DMAC2L, DNAJB9,
LINC02907, ZNF442, SHARPIN, PSMB9, CCNQP1, HSD17B1, CDSN, ST8SIA4, GRHL3, APOA4, SRRM4, IMMP1L, GCDH, GFUS, TMSB15B, MYL6, PEX14, ATF7, ALKBH7, FGFR4, LINC02249, PCYOX1L, MUC2, LOC727799, ZNF410,
GFPT2, ACOT8, PPP1R2B, H1-8, CIMAP1D, RPP38-DT, LRRC30, RBM48, MYCNOS, HOXC12, DNAJC17, AGTPBP1, PDK1, ALOX15, CBX4, IER2, VWA1, ETNK1, ZBTB1, ZSCAN12, NCF4, BLOC1S4, THOC6, SPRR2C, CGRRF1,
WNT3A, AQP10, LRBA, UFM1, SF3B6, UBE2B, CD300C, NKIRAS1, ADGRF5P2, FLJ37201, MESTIT1, GCK, MKS1, GNPDA2, APOL4, UBE2J2, MSRB1, RNF144A, TIGD3, VTI1A, SSX5, ZNF70, MRPS18A, BMAL2, LINC00260,
SHLD1, CUTA, JKAMP, RILP, TALDO1, SERPINB7, CRYBB3, PPP1R2, LCP1, GTF2IP1, SERF1A, ACTC1, CAPN3, SHD, SNRNP25, HAX1, ASF1A, RPP21, LOC284837, UBAC1, TNNI2, LYRM1, NMD3, FLJ12825, ARHGEF7,
GSG1, BARHL1, TFB1M, PIWIL3, ATG4A, NADK, MRPL28, CHSY1, GPR34, HIBADH, LOC728673, GIPC1, TSG101, ROMO1, ZNF441, OPRD1, AIP, CTU1, POLK, TIPARP, SEMA6A, SCRN3, PGLYRP2, ANKS6, C4orf50,
CFHR4, SPTY2D1, TBC1D19, TJAP1, CLYBL, ANKRD13A, SRGN, C8orf44, RPEL1, DUX4L3, COL11A2, MUC4, APOC2, GHRLOS, NFU1, TIMM10B, ZNF69, TFEC, OR10G2, ACADM, CAMP, SLC25A25, MDP1, CCDC183, POLR3B,
FOXRED1, SNRPB2, ADARB2, CIBAR1, ZNF175, GET3, PPIE, GAA, RASD2, CRTAC1, MGMT, LAMTOR5, LINC00926, S100A2, TMA7, WDFY3-AS2, GFER, ALG2, FLOT1, DHRS9, BMI1, SYNJ1, ST6GALNAC1, POP1, RAB26,
LINC00339, DCUN1D4, INKA2, ONECUT1, CRCP, PRELID3B, BEND5, SUDS3, NTN5, CCL3, LOC100132261, FLJ45079, AOPEP, MILR1, SLC30A5, MPLKIP, MLH3, NOTUM, YIPF6, CD53, PGLYRP1, LOC729409, TSHZ1, DCTPP1, PAGR1,
NCKAP5L, YPEL4, MS4A7, SPATA1, C16orf86, RUNX3, FOXA2, CHLSN, ARL11, THNSL2, SMYD3, SDHAF3, TCL1A, PRKAG1, JPX, HCK, HSPB2, HAS2, COMMD1, RPS3A, IFNGR1, ZSCAN12P1, PAFAH2, TAF1A, RCN3,
DSE, NANS, CD320, SAMD8, ASCC3, GADD45GIP1, CCL3L1, ZNF705D, ATP5MJ, C1GALT1C1, GSR, ABRAXAS2, HK3, SEMA6C, FKBP6, PRSS48, BARHL2, DKKL1, SLED1, NUDT2, CXCL8, UBE2M, TMEM182, BCS1L, HSPBAP1,
ZNF536, ABCB1, ZNF443, SCUBE1, CDPF1, HDAC9, VPS4B, PRPH, CA14, LHFPL4, KALRN, COX6A1, ZDHHC22, MIP, STYXL1, ACBD7, PCDH1, MLST8, ARIH2OS, TPST1, NDUFAF1, KCTD20, RPS24, NPTX2, SSR4,
TRAF4, VPS72, MTLN, PSMA6, COMMD7, FAM226A, RAB5IF, ING4, C5orf15, VTCN1, B3GALNT2, CCDC198, KLK1, ZNF845, ANKRD19P, MED30, ZNF322P1, HNRNPLL, GTF3C4, LRATD1, MRPL14, SLC6A10PB, APOBEC3A, POLR2K, NOC2L,
NSMCE3, NTRK1, FOXB1, POP4, RETSAT, SEC61G, INTS5, BSCL2, BBS10, KRT39, IL38, MITD1, FAM168B, ATP5F1C, KIRREL3-AS3, ACSM2A, SPX, ESRP1, GLP2R, LRRC25, POPDC1, DNAJC19, ASL, CCDC15, SEC61B,
LOC400099, KCNE3, CLEC18A, ZC2HC1A, LOC100132249, ESCO1, TNS4, PABIR1, GPAA1, PTX4, MRPS31, KYAT1, LOC100129478, OR56B1, LINC01554, ZNF717, LY86, COMMD8, TTTY6B, UBE2F, RMDN1, PLGRKT, AMDHD2, COX16, HEXA-AS1,
MST1R, MAPK10, AGFG2, PCDHGB6, SULT1A3, ADAMTS4, IL1RN, RPF1, NCMAP, CDKN1C, LINC00602, LIMS3, ANKRD22, LST1, ARHGAP31, PICALM, SAMD11, POU4F2, LRP2, APIP, ANAPC1P1, RUVBL2, VENTX, ARL16, LOC644083,
PURG, TMSB4X, MPO, SNRPB, LINC02909, RNF187, PNPLA1, CTSO, VKORC1L1, TAT, OLIG3, TLCD5, POLR3F, TSSK1B, SERP1, KCTD13, VPS28, SPON2, KRABD5, H4C11, CBY1, TAS2R8, RHCG, RNF139, SPTLC1,
HHLA2, BBIP1, FNDC9, CMC1, AKR7A2P1, CCT7, ASTL, CASK, MAP6, BID, CTU2, DPT, SCO2, ALKBH8, ZNF582, ZNF835, TIMM13, FAM225A, TMEM235, PCDHA13, CD274, BAD, GDPD4, NDUFA2, FYTTD1,
MIIP, RNF145, ACY3, SERF1B, LINC01341, RAB4B, TKFC, OR2A2, ZBTB11, NOP10, VPS45, STAMBP, PYGO1, CCDC185, CDR2L, UCHL3, HOXA-AS2, RIN2, PLCD4, MYT1, ITGAX, LITATS1, GCLC, NICOL1, CRIPTO,
NABP1, CHRNA2, PRDM6, PFDN5, TMED3, TBCA, NDUFS3, PDZD11, BTBD3, ATG101, CHCHD7, FGFR1OP2, GDPGP1, SIT1, ACADS, PPP1R35, OR10H1, FOSB, SCARF1, HS6ST1, GAL3ST4, MMP14, ELP4, KLHDC7A, PCDHB7,
YIPF2, TP53TG5, YJEFN3, AQP9, GLYATL1P4, FAM209A, COIL, PPP4C, CARD17P, FLJ13744, ANAPC10, RMND1, COA8, NAPSB, TUBA3E, SLC4A7, NDUFS5, MOG, NUP43, ATG7, FLNC, SEC61A1, GLB1L3, TRIM15, ASXL3,
PTTG1IP, TFAP2E, MAP1LC3BP1, NKX3-2, PRDM7, EDN3, SLC30A6, GNA13, NUDT16L1, IRX1, ZNF627, H4C12, GPR82, LACTBL1, WASH2P, MRPS23, MYH9, TPT1P8, LRRC39, TXNDC9, MRPL27, CD300A, KCNK5, SLC25A42, COX4I1,
GTF3C1, MYOM1, SDHAF2, FIGNL2, CD40, CD33, ACOX1, GOLGA7, H4C7, PRKN, ZNF182, SNX11, NUP50, TAAR8, KRT16, SS18, MAD2L2, RSU1, ZNF439, BRAF, KRTAP12-4, CCDC50, LOC729313, EEF2KMT, STX6,
RPL3L, ZNF513, DORIP1, RAB5C, SYCE1, ZFYVE1, GMIP, FBXO8, LHX1, NOD2, GMFB, FCGR1BP, LOC342541, ZNF625, ZNF705A, DCP1A, SLC16A11, GTF2H3, MINPP1, ST20, ZFAND6, MS4A1, UBE2S, PRDX2, LOC131055,
TREM2, CCNP, GRHL2, GIMAP4, NXF3, ABL1, HOXB5, TRIM27, IRF2BP1, POP5, DEXI, MMP15, OGFOD2, SLC6A3, UBE2D4, SPATA31D1, PGAM2, RAB3IL1, GUCA2A, POU2F3, HMCN1, SLX9P1, PIGC, LINC00667, LOC90246,
PAIP2B, LURAP1, SPDYC, UFD1, ZRANB2, CSNK1G3, PLA2G1B, GTF2A2, TPGS1, XRCC4, SREK1IP1, RND2, ANKRD37, RSBN1, FHL1, FAM162B, TSSC4, RABAC1, LINC02875, LTB4R2, FLJ31715, DTX1, MED19, AVL9, GJC3,
NDUFA9, SNX16, GPD1, CPSF6, YAE1, CTSS, HOXA9, ALG14, PTGR3, SMARCA5, OR6V1, LOC728613, SNX6, GSE1, OGDH, MUC12, CREM, TVP23C, FPGS, KCNJ15, UBE2D1, CELF1, NDUFC2, OR7C2, BDH1,
BAG2, PRAMEF7, ATG4B, WDFY3, THAP11, LOC100288860, NAPG, TPT1P9, FPR2, PMS2P3, DGAT2L6, TCF12, C3orf70, ADORA2A-AS1, LYSMD4, MINAR2, IRGM, DBR1, CRYBB1, VCAN, ABCC3, SNTN, TAS2R19, FBXO42, ZSCAN26,
PPP1R13B, ZNF596, VWA5B2, UBL4B, RAB40A, ATP8A1, RSL24D1, SNHG29, ATP6V0D1, JAML, LOC100287430, RCC1L, FAM86JP, LCE2A, CD48, MIMS2, BRF2, C10orf71, KPRP, RSRP1, LZIC, CLCN2, CYP27A1, TIMM10, DBN1,
EIF3I, ZCCHC10, TAGLN3, LOC100268168, HDAC2, DYNLT1, C9orf72, HGSNAT, EBF1, RXRB, KCNK16, ZFAND2A, ATP5MF, GPATCH2, BRWD1, COPE, P2RY12, PNPLA8, ZNRD2, C1orf50, UGDH, ANKRD53, CCER2, TMEM167A, VPS36,
OR13J1, LOC401777, PLPP2, ELOB, SMARCD1, PHF6, ELN, TREH, TMEM53, LYSMD3, TRPC4AP, CLEC18B, CYB5B, TTLL8, S100A9, ARF4, ATP5PF, GABARAP, ASB13, FUT4, TXN2, CCNB1IP1, LPIN3, MSTO1, KCNN2,
COG8, HPS6, P2RY1, HOXB4, WNK2, POU3F4, GAB3, LOC440180, DENND6B, SLC35E4, ICAM3, FBXL19-AS1, ETHE1, SPCS3, DEFB104A, CAV2, CCDC174, DRC12, RAG1, PRMT9, ZNF709, USP45, RFPL1, ARHGAP5-AS1, SRP9,
DCTN3, FDX1, ZNF143, UBR1, CAVIN4, ERCC6L2-AS1, GDF7, STRA13, GIN1, COX5B, LRRC28, HOXB6, HSPA1L, PHOX2B, VMAC, TMEM14B, TMT1B, TRAPPC2L, B3GNT6, AKR1C4, GPR50, MRPL38, ZNF180, LSM12, TMEM213,
NPL, GPS1, ZBTB20-AS1, SLC7A7, ARK2N, LOC283861, ASB1, THAP9, NXPE3, TTTY22, TPD52L2, SCT, LINC00474, NTMT2, BRDT, MLPH, POMP, TUT7, PTS, XCL1, EBF3, ALB, ZNF701, TRABD2A, MIAT,
ACAN, UBA3, TFPT, LRRC10, UBE4A, CYYR1, PPIAL4A, OR2T27, PGGT1B, SH3GLB2, SIKE1, CHRNA3, LSR, BKGD, OR51I2, ENG, LCE3D, TRIM22, NFYB, OGFRL1, IL20RB, ADO, SHC2, MALT1, RGSL1,
ETFB, MIR17HG, CIAO3, LSM2, CHP1, COLGALT2, TMUB2, C5orf22, YIPF4, FPR1, RHOBTB1, SUN3, NCR2, NELFA, SPATA19, STEEP1, RPL30, LINC01278, HOXA2, GAFA3, CIBAR1P2, SSBP1, KIR3DL1, AK3, SAMSN1,
C3orf52, PIGS, DNAJB8, KCNIP4, VGLL2, ABHD17AP3, C3orf38, MED31, USF3, LRMDA, MTUS1, TMIGD2, GFOD2, SGPL1, SAMM50, MIGA2, MRPL12, MTRF1L, RPL26L1, TULP2, LSM6, PSMD13, ANKS3, PHF5A, SHANK1,
AMER3, FGF21, NMRK1, DEFB135, INTS4P2, LINC01011, CEP68, LINC00622, NSMCE1, SYCE3, LAPTM5, LY6K, MDGA1, NCF2, LOC100289143, ASMT, DGKQ, FBXO25, PRRG2, AGAP2, IFNA1, COMMD5, TNFSF13B, EFNA4, VNN2,
YAF2, UNC5C, FKBP9P1, CA4, IFI27, RXFP4, OR2A12, AMH, ARFIP1, IFNG, TCTA, PTPRU, KCNQ2, FOLR2, PARVG, TP53INP1, EPCIP-AS1, CCDC126, DENND2D, PDE7B, RAD1, KLK11, SOWAHD, ZNF341, ASB6,
CPLX1, PKD2L2, LRAT, NAXE, CRYBG1, COX8C, LINC00242, OSM, TLX3, LOC90834, HDAC6, LOC253842, LOC388955, MLLT11, TTC5, TOX3, TBL1XR1, HOXA4, KRT71, MGC27382, TRIM11, PRKCQ, ONECUT2, RALY, RPS11,
UQCRQ, CAPZA2, STRN, LCN15, MEP1A, DUSP11, OR2G6, LAP3, RRP15, PLEKHG7, ZNF688, CARD16, RTF2, PIK3R6, ADSL, FAM9B, MBP, ARMH4, TMED4, LMAN2, FAM221B, PAIP2, LANCL2, BICD2, VMP1,
CACUL1, FRG1, ACKR4, UBE2NL, ENSA, JMJD7, SMPD2, PDE7A, ZSCAN9, HPR, MIEN1, EFCAB13, S100A8, LOC100130171, OR51F1, PLA2G7, RNASE2, PCMTD1, CNOT7, LTC4S, SPOPL, BRAP, NHP2, PCDHGB2, KLHL24,
RHBDD1, LOC338667, RSL24D1P11, TRIM36, LINC00615, DSG1, TOLLIP, APCS, IRX2-DT, ZNF788P, USO1, RHOT2, ROR2, CACNA1G, SLC1A1, SPTLC2, CLCA1, FFAR3, CTSD, PYCR1, SERPINA10, GALNT7, LRCOL1, S100P, RNASE7,
SCRT1, DCTD, SLPI, MRPS16, IL7R, ALOX5AP, PGLS, MYO1G, JTB, CLGN, RPS10P7, C6orf52, METRN, UBE2I, SBSPON, CBX1, SPO11, PDRG1, LCT, CHIC2, ZNF251, RFX1, POU5F1, OR8J3, RUBCN,
MYL2, LOC388248, ADAMTS7P3, FBXO11, RNF122, SNX9, SSNA1, SCML4, HOXB3, ATP5PO, SNF8, GOSR2, PIGF, APBA2, CYGB, ABCF3, LBH, ARL6, APOC1, CHAT, GPR68, CCL4, SLC4A8, SPP1, PPCDC,
LINC00307, CNTFR-AS1, TMEM45A, OR51M1, POLR2C, RNF216P1, DERL1, GLIS2, RIPOR2, ANAPC13, EVI2A, DCLRE1B, SMG5, ZNF273, SPG21, COX6A2, B4GALT7, DPH3, RBM18, POLR1H, PFDN6, RNF14, MRPS14, AGO2, COQ4,
GREB1, ZNF770, ATF3, ZNF626, CLEC7A, ZNF503, PTRHD1, COASY, PPIL3, SLC22A13, RGR, LBX2, HSD11B2, ANTKMT, FASTKD5, MSX2, EIF3IP1, SIAH2, TRIB3, HMGB4, TYRP1, KRTDAP, WDR86, SNRPG, ZC3H8,
SLC13A1, ZNF708, PHPT1, SMPD5, LOC339352, TOMM34, GSPT1, ERRFI1, RPS5, ZNF137P, HESX1, PHF23, S100A14, EPM2A, PDZK1, CLECL1, TFF3, TNFAIP1, EEF1E1, DHRS7, GABPB2, SPATA31C1, HIC1, FBXO38, PLEK,
RXYLT1, PPDPFL, NOL10, NECAB3, FKBP4, BPGM, KRTAP13-2, CPB1, NPTXR, PGC, GNG10, S100A12, SMIM12, LINC01126, OR4X2

Gene set: rostral (anterior) extramural migratory stream
